Organism: Mus musculus
Source: Rat Genome Database disease ontology annotations
Evidence codes: IAGP association of genotype and phenotype; ISO sequence orthology

Genes annotated directly (1):
- Opn1mw (opsin 1 (cone pigments), medium-wave-sensitive (color blindness, deutan)): IAGP from MouseDO; ISO from CTD; ISO from ClinVar; 1 more

Disease: blue cone monochromacy
An achromatopsia that is characterized by severely impaired color discrimination, low visual acuity, nystagmus, photophobia due to the absence of functional long wavelength-sensitive and medium wavelength-sensitive cones in the retina and has material basis in alteration in the red (OPN1LW) and green (OPN1MW) visual pigment gene cluster on chromosome Xq28 or in the locus control region for the red and green pigment genes, located adjacent to and 5-prime of the pigment gene cluster.
Identifier: DOID:0050679
Synonyms: BCM; blue cone monochromatism; color blindness blue mono cone monochromatic type; CONE MONOCHROMATISM
Parent terms: is a X-linked recessive disease; is a achromatopsia
